Organism: Saccharomyces cerevisiae S288C
Source: Saccharomyces Genome Database phenotype annotations

Genes whose perturbation gives this phenotype (5):
- DPB3 (DNA polymerase epsilon noncatalytic subunit): null, classical genetics PMID:16314323
- APN1 (DNA-(apurinic or apyrimidinic site) lyase APN1): null, classical genetics PMID:16314323; null, classical genetics PMID:16863931
- DPB4 (DNA polymerase epsilon noncatalytic subunit): null, classical genetics PMID:16314323
- UNG1 (uracil-DNA glycosylase): null, classical genetics PMID:12547394
- RAD27 (multifunctional nuclease RAD27): null, classical genetics PMID:16314323

Phenotype: resistance to chemicals: decreased (4-aminofolic acid | sulfanilamide)
Parent terms: is a resistance to chemicals: decreased
